Organism: Homo sapiens
Source: Harmonizome dataset PFOCR Pathway Figure Associations 2024
Set type: pathway
Association: protein-pathway associations extracted from figures in published literature
Measurement: association by literature curation

Genes (11):
ADAM10, ACE, APP, ADAM15, IDE, ADAM8, ADAM9, ADAM33, ECE1, ADAM19, ADAM17

Set: PMC2989646__F4
The involvement of zinc metalloproteinases in AB metabolism (Pathway Figure Optical Character Recognition, )
Study: PMC2989646
Link: https://pfocr.wikipathways.org/figures/PMC2989646__F4.html
